# MANEAL

Organism: Homo sapiens
Source: miEAA, miRTarBase mature

microRNAs (66):
- hsa-miR-548s
- hsa-miR-502-5p
- hsa-miR-93-5p
- hsa-miR-373-3p
- hsa-miR-372-3p
- hsa-miR-4757-5p
- hsa-miR-520e-3p
- hsa-miR-4433b-3p
- hsa-miR-6890-5p
- hsa-miR-4735-5p
- hsa-miR-3189-3p
- hsa-miR-526b-5p
- hsa-miR-197-3p
- hsa-miR-378a-5p
- hsa-miR-17-5p
- hsa-miR-519d-3p
- hsa-miR-590-3p
- hsa-miR-5589-5p
- hsa-miR-125a-3p
- hsa-miR-640
- hsa-miR-764
- hsa-miR-302a-3p
- hsa-miR-4435
- hsa-miR-302b-3p
- hsa-miR-20a-5p
- hsa-miR-6778-3p
- hsa-miR-106a-5p
- hsa-miR-150-5p
- hsa-miR-520b-3p
- hsa-miR-6744-3p
- hsa-miR-4700-3p
- hsa-miR-302e
- hsa-miR-520a-3p
- hsa-miR-6878-3p
- hsa-miR-186-3p
- hsa-miR-6821-3p
- hsa-miR-526b-3p
- hsa-miR-520c-3p
- hsa-miR-6790-3p
- hsa-miR-193b-5p
- hsa-miR-6736-3p
- hsa-miR-588
- hsa-miR-4755-3p
- hsa-miR-302d-3p
- hsa-miR-3187-3p
- hsa-miR-302c-3p
- hsa-miR-6757-5p
- hsa-miR-212-5p
- hsa-miR-6855-5p
- hsa-miR-4433a-3p
- hsa-miR-4731-5p
- hsa-miR-4781-3p
- hsa-miR-3149
- hsa-miR-512-3p
- hsa-miR-520d-3p
- hsa-miR-4716-5p
- hsa-miR-2115-5p
- hsa-miR-3170
- hsa-miR-20b-5p
- hsa-miR-3934-5p
- hsa-miR-106b-5p
- hsa-miR-4701-5p
- hsa-miR-3667-3p
- hsa-miR-622
- hsa-miR-4775
- hsa-miR-411-5p
